Gene list: breastfeeding
Species: Homo sapiens
Database: Harmonizome dataset GeneRIF Biological Term Annotations
Set type: biological term
Association: gene-biological term associations from literature-supported statements describing functions of genes
Measurement: association by literature curation

Genes (16):
BRCA2 CD209 FADS2 FTO GALT IGF1 IL10 IL12RB1 IL6 LGALS3BP OXT PPARG S100A9 SLC30A2 TLR9 UGT1A1
